NUGGC (Homo sapiens): relations recorded in curated interaction databases

NUGGC interacts with FEM1B (BioGRID) [PMID 33961781]; POLD2 (BioGRID) [PMID 33961781].